# absent cervical axis

Organism: Mus musculus
Source: Mouse Genome Informatics, Mammalian Phenotype annotations of single-gene genotypes

absence of the second cervical vertebra (C2) which forms the pivot upon which the first cervical (atlas, C1) vertebra rotates

Genes whose perturbation gives this phenotype (1):
- rh (rachiterata): rh/rh PMID:4837306

Identifier: MP:0008920
Synonyms: absent C2 vertebra; absent epistropheus
Parent terms: is a abnormal cervical axis morphology
